Therapeutic Target Database, clinical trial target

Drugs by highest clinical status
Phase 3: Selumetinib (inhibitor)
Patented: Pyridic ketone derivative 1 (inhibitor); Diamidothiazole derivative 1 (inhibitor)
Discontinued in Phase 1: RDEA-436 (inhibitor)
Investigative: 4,5-Dibromo-1H-pyrrole-2-carboxylic acid amide (inhibitor); 5-phenylamino-4-cyano-3-hydroxy-isothiazole (inhibitor); ALDISIN (inhibitor); REVERSINE (inhibitor); OROIDIN (inhibitor); PD98059; DEBROMOHYMENIALDISINE (inhibitor); 4,5,6,7-tetrabromo-1H-benzo[d][1,2,3]triazole (inhibitor)

Function: Binding of extracellular ligands such as growth factors, cytokines and hormones to their cell-surface receptors activates RAS and this initiates RAF1 activation. RAF1 then further activates the dual-specificity protein kinases MAP2K1/MEK1 and MAP2K2/MEK2. Both MAP2K1/MEK1 and MAP2K2/MEK2 function specifically in the MAPK/ERK cascade, and catalyze the concomitant phosphorylation of a threonine and a tyrosine residue in a Thr-Glu-Tyr sequence located in the extracellular signal-regulated kinases MAPK3/ERK1 and MAPK1/ERK2, leading to their activation and further transduction of the signal within the MAPK/ERK cascade. Depending on the cellular context, this pathway mediates diverse biological functions such as cell growth, adhesion, survival and differentiation, predominantly through the regulation of transcription, metabolism and cytoskeletal rearrangements. One target of the MAPK/ERK cascade is peroxisome proliferator-activated receptor gamma (PPARG), a nuclear receptor that promotes differentiation and apoptosis. MAP2K1/MEK1 has been shown to export PPARG from the nucleus. The MAPK/ERK cascade is also involved in the regulation of endosomal dynamics, including lysosome processing and endosome cycling through the perinuclear recycling compartment (PNRC), as well as in the fragmentation of the Golgi apparatus during mitosis. Dual specificity protein kinase which acts as an essential component of the MAP kinase signal transduction pathway.
EC number: EC 2.7.12.2
Class: Kinase
Synonyms: PRKMK1; Mitogen-activated protein kinase kinase 1; MKK1; MEK 1; MAPKK 1; MAPK/ERKkinase 1; MAPK/ERK kinase 1; MAP kinase kinase 1; Dual specificity mitogen-activated protein kinase kinase 1
Gene: MAP2K1
Target: ERK activator kinase 1 (MEK1)
